Phenotype: embryonic lethality between implantation and somite formation, incomplete penetrance
Species: Mus musculus
Database: Mouse Genome Informatics, Mammalian Phenotype annotations of single-gene genotypes
Description: the appearance of lower than Mendelian ratios of organisms of a given genotype due to death of some, but not all of the organisms between the point of implantation and somite formation (Mus: E4.5 to less than E8)
Identifier: MP:0011106
Synonyms: partial embryonic lethality between implantation and somite formation
Parent terms: is a embryonic lethality between implantation and somite formation; is a embryonic lethality between implantation and placentation, incomplete penetrance

Genes whose perturbation gives this phenotype (27):
- Amot (angiomotin): Amot<tm1Bhr>/Amot<tm1Bhr> PMID:12676095; Amot<tm1Bhr>/Y PMID:12676095
- Apc (APC, WNT signaling pathway regulator): Apc<tm1Mmt>/Apc<tm1Mmt> PMID:7753829
- Cdk2ap1 (cyclin dependent kinase 2 associated protein 1): Cdk2ap1<tm1Dtw>/Cdk2ap1<tm1Dtw> PMID:19229340
- Dad1 (defender against cell death 1): Dad1<tm1Kni>/Dad1<+> PMID:10336695
- Dsg2 (desmoglein 2): Dsg2<tm1Leu>/Dsg2<+> PMID:12494996
- Egfr (epidermal growth factor receptor): Egfr<tm1Mag>/Egfr<tm1Mag> PMID:7618084
- Exosc1 (exosome component 1): Exosc1<em1(IMPC)J>/Exosc1<em1(IMPC)J>
- Fgfr1 (fibroblast growth factor receptor 1): Fgfr1<tm1Led>/Fgfr1<tm1Led> PMID:8001823; Fgfr1<tm1Jrt>/Fgfr1<tm1Jrt> PMID:8001822
- Gapdh (glyceraldehyde-3-phosphate dehydrogenase): Gapdh<m1Neu>/Gapdh<m1Neu> PMID:17874335; Gapdh<m2Neu>/Gapdh<m2Neu> PMID:17874335; Gapdh<m4Neu>/Gapdh<m4Neu> PMID:17874335
- Gdf3 (growth differentiation factor 3): Gdf3<Gt(AD0857)Wtsi>/Gdf3<Gt(AD0857)Wtsi> PMID:17936261
- Hars2 (histidyl-tRNA synthetase 2): Hars2<em1(IMPC)J>/Hars2<em1(IMPC)J>
- Hba (hemoglobin alpha chain complex): Hba<b2(th)>/Hba<b2(th)> PMID:7450330; Hba<b3(th)>/Hba<b3(th)> PMID:7450330
- Hif1a (hypoxia inducible factor 1, alpha subunit): Hif1a<tm1.1Mcs>/Hif1a<tm1.1Mcs> PMID:16510872
- l4Jus29: l4Jus29/l4Jus29 PMID:19267930
- Lig3 (ligase III, DNA, ATP-dependent): Lig3<tm1Czhu>/Lig3<tm1Czhu> PMID:16648486
- Nelfb (negative elongation factor complex member B): Nelfb<tm1.2Roli>/Nelfb<tm1.2Roli> PMID:19340312
- Nf2 (neurofibromin 2): Nf2<tm1Tyj>/Nf2<tm1Tyj> PMID:9171370
- Nfe2l1 (nuclear factor, erythroid derived 2,-like 1): Nfe2l1<tm1Tow>/Nfe2l1<tm1Tow> PMID:9087432
- Nr5a2 (nuclear receptor subfamily 5, group A, member 2): Nr5a2<tm1Lex>/Nr5a2<tm1Lex> PMID:15831456
- Rab6a (RAB6A, member RAS oncogene family): Rab6a<tm1.2Ics>/Rab6a<tm1.2Ics> PMID:26641717
- Rai1 (retinoic acid induced 1): Rai1<tm1Jrl>/Rai1<tm1Jrl> PMID:15746153
- Rangap1 (RAN GTPase activating protein 1): Rangap1<Gt(U3neo)1B6Rul>/Rangap1<Gt(U3neo)1B6Rul> PMID:8314081
- Slc40a1 (solute carrier family 40 (iron-regulated transporter), member 1): Slc40a1<tm1Nca>/Slc40a1<tm1Nca> PMID:16054062
- Smad4 (SMAD family member 4): Smad4<tm1Cxd>/Smad4<tm1Cxd> PMID:9520423
- Tfap2c (transcription factor AP-2, gamma): Tfap2c<tm1Will>/Tfap2c<tm1Will> PMID:12015300
- Trit1 (tRNA isopentenyltransferase 1): Trit1<tm1.1(KOMP)Vlcg>/Trit1<tm1.1(KOMP)Vlcg>
- Wdr1 (WD repeat domain 1): Wdr1<Gt(XN462)Byg>/Wdr1<Gt(XN462)Byg> PMID:17515402
